Organism: Caenorhabditis elegans
Source: Alliance of Genome Resources disease annotations
Evidence codes: IEA electronic annotation

Associated genes (1):
- cerk-1 (Ceramide kinase 1): implicated via orthology, IEA based on CERKL (Hsa), Cerkl (Mmu)

Disease: retinitis pigmentosa 26
A retinitis pigmentosa that has material basis in mutation in the CERKL gene on chromosome 2q31.
Identifier: DOID:0110368
Synonyms: CERKL-RELATED DISORDER; CERKL-RELATED DISORDERS; RETINITIS PIGMENTOSA TYPE 26; RP26
Parent terms: is a autosomal recessive disease; is a retinitis pigmentosa
